Organism: Escherichia coli K-12
Source: Gene Ontology annotations
Aspect: molecular function
Evidence codes: IBA biological aspect of ancestor; IDA direct assay

Genes annotated directly (1):
- rsmE (16S rRNA m(3)U1498 methyltransferase): enables, IDA PMID:16431987; IBA

GO term: rRNA (uridine-N3-)-methyltransferase activity
Catalysis of the reaction: S-adenosyl-L-methionine + rRNA = S-adenosyl-L-homocysteine + rRNA containing N3-methyluridine.
Identifier: GO:0070042
Parent terms: is a N-methyltransferase activity; is a rRNA (uridine) methyltransferase activity
